Organism: Homo sapiens
Source: Probes & Drugs

Targets (33):
- CAMK2A (calcium/calmodulin dependent protein kinase II alpha): biochemical pActivity 7.6
- CAMK2B (calcium/calmodulin dependent protein kinase II beta): biochemical pActivity 7.6
- CAMK2D (calcium/calmodulin dependent protein kinase II delta): biochemical pActivity 7.6
- CAMK2G (calcium/calmodulin dependent protein kinase II gamma): biochemical pActivity 7.6
- CCNA2 (cyclin A2): biochemical pActivity 6.87
- CCNB1 (cyclin B1): biochemical pActivity 5.96
- CCNB2 (cyclin B2): biochemical pActivity 5.96
- CCNB3 (cyclin B3): biochemical pActivity 5.96
- CCND1 (cyclin D1): biochemical pActivity 6.85; cellular pActivity 6.7
- CCNE1 (cyclin E1): biochemical pActivity 6.05
- CCNE2 (cyclin E2): biochemical pActivity 6.05
- CDK1 (cyclin dependent kinase 1): biochemical pActivity 5.96
- CDK2 (cyclin dependent kinase 2): biochemical pActivity 6.05
- CDK4 (cyclin dependent kinase 4): biochemical pActivity 6.85; cellular pActivity 6.7
- CDK5 (cyclin dependent kinase 5): cellular pActivity 6.03
- CDK5R1 (cyclin dependent kinase 5 regulatory subunit 1): cellular pActivity 6.03
- KMT2A (lysine methyltransferase 2A): biochemical pActivity 4.62
- MAPT (microtubule associated protein tau): biochemical pActivity 5.05
- MEN1 (menin 1): biochemical pActivity 4.62
- PRKACA (protein kinase cAMP-activated catalytic subunit alpha): biochemical pActivity 4.22
- PRKACB (protein kinase cAMP-activated catalytic subunit beta): biochemical pActivity 4.22
- PRKACG (protein kinase cAMP-activated catalytic subunit gamma): biochemical pActivity 4.22
- PRKCA (protein kinase C alpha): biochemical pActivity 6.26
- PRKCB (protein kinase C beta): biochemical pActivity 6.26
- PRKCD (protein kinase C delta): biochemical pActivity 6.26
- PRKCE (protein kinase C epsilon): biochemical pActivity 6.26
- PRKCG (protein kinase C gamma): biochemical pActivity 6.26
- PRKCH (protein kinase C eta): biochemical pActivity 6.26
- PRKCI (protein kinase C iota): biochemical pActivity 6.26
- PRKCQ (protein kinase C theta): biochemical pActivity 6.26
- PRKCZ (protein kinase C zeta): biochemical pActivity 6.26
- PRKD1 (protein kinase D1): biochemical pActivity 6.26
- PRKD3 (protein kinase D3): biochemical pActivity 6.26

Compound: Arcyriaflavin A
